IZUMO1
Homo sapiens, Enrichr library BioPlex 2017

Set type: proteins that physically interact with the named protein or belong to its complex
Resource: http://bioplex.hms.harvard.edu/

Genes (20):
ANKRD13A CDC26 ANKRD13D SLC39A11 CNOT9 CDC16 ADCY3 ACVR2B SLC4A7 GHITM CNOT6 NDFIP1 ASPHD2 CNOT11 LPGAT1 CRACR2A CNOT1 LRATD2 XXYLT1 PTPRD
